# regulation of opioid receptor signaling pathway

Organism: Homo sapiens
Source: Gene Ontology annotations
Aspect: biological process
Evidence codes: IEA electronic annotation; ISS sequence or structural similarity

Any process that modulates the frequency, rate or extent of opioid receptor signaling pathway.

Genes annotated directly (2):
- PPP1R9B (protein phosphatase 1 regulatory subunit 9B): involved in, ISS; IEA
- SYP (synaptophysin): involved in, ISS

Further genes annotated to more specific terms (1):
ITGB3

Identifier: GO:2000474
Synonyms: regulation of opioid receptor signalling pathway
Parent terms: is a regulation of G protein-coupled receptor signaling pathway
Regulates: regulates G protein-coupled opioid receptor signaling pathway
Child terms with annotated genes: regulation of adenylate cyclase-inhibiting opioid receptor signaling pathway (1); positive regulation of opioid receptor signaling pathway (1)
